Relations of Homo sapiens ASB8 in MSigDB transcription factor motif sets, through Pathway Commons

ASB8 has its expression controlled by ELK1; ESR1; NRF1.